Organism: Escherichia coli K-12 MG1655
Source: iModulonDB, dataset precise1k
Method: independent component analysis of an RNA expression compendium
Expression variance explained: 1.10%

Member genes:
- leuC (b0072): 3-isopropylmalate dehydratase subunit LeuC [Amino acid transport and metabolism]
- ilvI (b0077): acetolactate synthase/acetohydroxybutanoate synthase, catalytic subunit [Coenzyme transport and metabolism]
- ilvH (b0078): acetolactate synthase/acetohydroxybutanoate synthase, regulatory subunit [Amino acid transport and metabolism]
- ddlA (b0381): D-alanine--D-alanine ligase A [Nucleotide transport and metabolism]
- artM (b0861): L-arginine ABC transporter membrane subunit ArtM [Inorganic ion transport and metabolism]
- artI (b0863): putative ABC transporter periplasmic binding protein ArtI [Amino acid transport and metabolism]
- ompF (b0929): outer membrane porin F [Cell wall/membrane/envelope biogenesis]
- dadA (b1189): D-amino acid dehydrogenase [Amino acid transport and metabolism]
- dadX (b1190): alanine racemase 2 [Amino acid transport and metabolism]
- ydeE (b1534): dipeptide exporter [Amino acid transport and metabolism]
- pntB (b1602): pyridine nucleotide transhydrogenase subunit beta [Energy production and conversion]
- pntA (b1603): pyridine nucleotide transhydrogenase subunit alpha [Energy production and conversion]
- ydgI (b1605): putative arginine:ornithine antiporter [Amino acid transport and metabolism]
- dtpA (b1634): dipeptide/tripeptide:H(+) symporter DtpA [Intracellular trafficking, secretion, and vesicular transport]
- leuE (b1798): leucine exporter [Amino acid transport and metabolism]
- sdaA (b1814): L-serine deaminase I [Amino acid transport and metabolism]
- tyrP (b1907): tyrosine:H(+) symporter [Amino acid transport and metabolism]
- eco (b2209): serine protease inhibitor ecotin [Cell wall/membrane/envelope biogenesis]
- alaA (b2290): glutamate--pyruvate aminotransferase AlaA [Amino acid transport and metabolism]
- stpA (b2669): DNA-binding transcriptional repressor StpA with RNA chaperone activity [Transcription]
- alaE (b2670): L-alanine exporter [Intracellular trafficking, secretion, and vesicular transport]
- sdaC (b2796): serine:H(+) symporter SdaC [Amino acid transport and metabolism]
- sdaB (b2797): L-serine deaminase II [Amino acid transport and metabolism]
- yqeG (b2845): putative transporter YqeG [Amino acid transport and metabolism]
- livF (b3454): branched chain amino acid/phenylalanine ABC transporter ATP binding subunit LivF [Inorganic ion transport and metabolism]
- livG (b3455): branched chain amino acid/phenylalanine ABC transporter ATP binding subunit LivG [Inorganic ion transport and metabolism]
- livM (b3456): branched chain amino acid/phenylalanine ABC transporter membrane subunit LivM [Inorganic ion transport and metabolism]
- livH (b3457): branched chain amino acid/phenylalanine ABC transporter membrane subunit LivH [Amino acid transport and metabolism]
- livK (b3458): L-leucine/L-phenylalanine ABC transporter periplasmic binding protein [Amino acid transport and metabolism]
- livJ (b3460): branched chain amino acid/phenylalanine ABC transporter periplasmic binding protein [Amino acid transport and metabolism]
- dtpB (b3496): dipeptide/tripeptide:H(+) symporter DtpB [Intracellular trafficking, secretion, and vesicular transport]
- yhjE (b3523): putative transporter YhjE [Inorganic ion transport and metabolism]
- tdh (b3616): threonine dehydrogenase [Amino acid transport and metabolism]
- kbl (b3617): 2-amino-3-ketobutyrate CoA ligase [Coenzyme transport and metabolism]
- emrD (b3673): multidrug efflux pump EmrD [Amino acid transport and metabolism]
- ilvC (b3774): ketol-acid reductoisomerase (NADP(+)) [Amino acid transport and metabolism]
- metE (b3829): cobalamin-independent homocysteine transmethylase [Amino acid transport and metabolism]
- yjbJ (b4045): putative stress response protein [Function unknown]
- lysU (b4129): lysine--tRNA ligase/Ap4A synthetase/Ap3A synthetase [Translation, ribosomal structure and biogenesis]
- ytfK (b4217): DUF1107 domain-containing protein YtfK [Function unknown]
- ymgF (b4520): inner membrane protein that interacts with cell division proteins
- ymgM (b4740): protein YmgM

iModulon: Lrp iModulon
Regulator: Lrp
Function: Global regulation of amino acid biosynthesis/catabolism, stationary phase, nutrient transport, pili synthesis, 1-carbon metabolism
Category: Uncharacterized
Overlap with the known regulon: precision 43%, recall 26%
